WX-037
Homo sapiens, DGIdb

Targets (8):
- PIK3CA (phosphatidylinositol-4,5-bisphosphate 3-kinase catalytic subunit alpha): inhibitor; ChEMBL
- PIK3CB (phosphatidylinositol-4,5-bisphosphate 3-kinase catalytic subunit beta): inhibitor; ChEMBL
- PIK3CD (phosphatidylinositol-4,5-bisphosphate 3-kinase catalytic subunit delta): inhibitor; ChEMBL
- PIK3CG (phosphatidylinositol-4,5-bisphosphate 3-kinase catalytic subunit gamma): inhibitor; ChEMBL
- PIK3R1 (phosphoinositide-3-kinase regulatory subunit 1): inhibitor; ChEMBL
- PIK3R2 (phosphoinositide-3-kinase regulatory subunit 2): inhibitor; ChEMBL
- PIK3R3 (phosphoinositide-3-kinase regulatory subunit 3): inhibitor; ChEMBL
- PIK3R5 (phosphoinositide-3-kinase regulatory subunit 5): inhibitor; ChEMBL
